Organism: Mus musculus
Source: MSigDB 2026.2.Mm, Mammalian Phenotype Ontology

Members (17):
Sec23b, Isl1, Nkx2-2, Zfp800, Aqp7, Glis3, Ins2, Neurog3, Insm1, Neurod1, Arx, Dach1, Ptf1a, Cacna1e, Onecut1, Pax6, Eif2ak3

Gene list: MP_DECREASED_PANCREATIC_ALPHA_CELL_NUMBER
reduction in the number of the cells of the pancreas that secrete glucagon
Exact source: MP:0009177
